Curated Gene Ontology annotations of one organism
Evidence codes: EXP inferred from experiment; ISS sequence or structural similarity

linoleate 11-lipoxygenase activity (molecular function, GO:0050584)
- FOXB_09004 (Manganese lipoxygenase): enables, ISS

linoleate 13S-lipoxygenase activity (molecular function, GO:0016165)
- FOXB_09004: enables, EXP PMID:26113537

extracellular region (cellular component, GO:0005576)
- FOXB_09004: located in, ISS

Organism: Fusarium oxysporum f. sp. conglutinans Fo5176
